Therapeutic Target Database, clinical trial target

Drugs by highest clinical status
Phase 2: THR-184

Function: Induces cartilage and bone formation. May be the osteoinductive factor responsible for the phenomenon of epithelial osteogenesis. Plays a role in calcium regulation and bone homeostasis. Promotes brown adipocyte differentiation by P38 MAPK pathway-mediated activation of target genes, including members of the SOX family of transcription factors.
Synonyms: BMP-7; Osteogenic protein 1; OP-1; Eptotermin alfa
Gene: BMP7
Target: Bone morphogenetic protein 7 (BMP7)
